Intraspinal Neoplasm
Homo sapiens, Harmonizome dataset DisGeNET Gene-Disease Associations

Link: https://www.disgenet.org/browser/0/1/0/C3887662
Set type: disease
Association: gene-disease associations curated from genetic association studies
Measurement: genetic association by data aggregation from genome-wide association and other genetic association studies

Genes (14):
- ACCS (1-aminocyclopropane-1-carboxylate synthase homolog (inactive))
- MSH3 (mutS homolog 3)
- ABCC1 (ATP binding cassette subfamily C member 1 (ABCC1 blood group))
- FOXG1 (forkhead box G1)
- PLA2G15 (phospholipase A2 group XV)
- ARSA (arylsulfatase A)
- SMUG1 (single-strand-selective monofunctional uracil-DNA glycosylase 1)
- PDGFB (platelet derived growth factor subunit B)
- CSF2 (colony stimulating factor 2)
- LAMC2 (laminin subunit gamma 2)
- MDM4 (MDM4 regulator of p53)
- GFAP (glial fibrillary acidic protein)
- ACSS2 (acyl-CoA synthetase short chain family member 2)
- BMP2 (bone morphogenetic protein 2)
